MP_ABNORMAL_OXIDATIVE_PHOSPHORYLATION
Mus musculus, MSigDB 2026.2.Mm, Mammalian Phenotype Ontology

any anomaly in the process of phosphorylation of ADP to ATP that accompanies the oxidation of a metabolite through the operation of the respiratory chain; oxidation of compounds establishes a proton gradient across the membrane, providing the energy for ATP synthesis

Exact source: MP:0010959

Members (90):
Ide, Angel2, Lclat1, Tusc2, Tspo, Mtln, Fbxl4, Mrpl44, Mrpl3, Dnajc15, Gamt, C1ql2, Tmprss12, Sucla2, Mrps34, Otud3, Dguok, Ido1, Mff, Prss55, Trap1, Qprt, Pdss2, Cdk5rap1, Mrps22,
4930590J08Rik, Tppp2, Chchd4, Ucp3, Mtg1, Mrps5, Tgm2, Polg, Dnm1l, Cyct, Ptcd1, Tmem70, Ndufaf2, Wdr45, Camkmt, Lacc1, Kcna1, Tfam, Mtfr1, Slc16a13, Hoxa11os, Prdx5, mt-Co1, Thra, Noa1,
Tk2, Pink1, Pon3, Mrps18c, mt-Nd6, Gfm1, Lmna, Npl, Serac1, Coq9, Rpl13a, Pus1, Slc25a48, Mrpl22, Afg3l2, Ndufs4, Pabpn1, Slc25a28, Trp53inp1, Hspd1, Bud23, Atpaf1, Cisd1, Abcg2, Immt,
Ptcd2, Coq6, Cox14, Hacd2, Cmpk2, Mterf2, Birc5, Cox17, Zfp106, Sco2, Coa3, Stim1, Cox7a2l, Fmc1, Mrps12
